Transcription factor: Gzf1 (GDNF-inducible zinc finger protein 1)
Species: Mus musculus
Database: TFLink, small-scale evidence

Targets (1):
- Hoxa10 (homeobox A10): inferred by curator [TRRUST]; PMID 16049025, 29087512
